Organism: Homo sapiens
Source: miEAA, NPInter mature

microRNAs (3):
hsa-miR-127-5p, hsa-miR-199a-5p, hsa-miR-199b-5p

microRNA set: RP11-764K9.2
